Parthanatos drivers, FerrDb: gene and evidence
Organism: Homo sapiens

STC1: STC1‐overexpressing cells show an increased degree of parthanatos and proinflammatory cytokine expression, whereas STC1‐knockout cells show a decreased degree of parthanatos [STC1 promotes Parthanatos; validated; PMID 38088577]
SNCA: α-syn PFF induces parthanatos in neurons [SNCA promotes Parthanatos; validated; PMID 30385548]
NFS1: In our study, we demonstrated that impaired NFS1 expression and function lead to mitochondrial dysfunction and PARthanatos in DCM [NFS1 promotes Parthanatos; validated; PMID 39495652]
SIRT1: SIRT1 activation boosted DPT-induced glioma cell parthanatos [SIRT1 promotes Parthanatos; validated; PMID 37277492]
CYBB: Activated SIRT1 contributes to DPT-induced glioma cell parthanatos by upregulation of NOX2 and NAT10 [CYBB promotes Parthanatos; deduced; PMID 37277492] We reveal that mechanistically, crocetin inhibits NADPH oxidase 2 (NOX2) activation to reduce reactive oxygen species (ROS) and PAR production at the early stage of parthanatos [NOX2 promotes Parthanatos; deduced; PMID 36681688]
NAT10: Activated SIRT1 contributes to DPT-induced glioma cell parthanatos by upregulation of NOX2 and NAT10 [NAT10 promotes Parthanatos; deduced; PMID 37277492]
TP53: P53 activates PARP1 directly to promote parthanatos while mutant p53 losses this function [TP53 promotes Parthanatos; validated; PMID 35715817]
SIRT6: SIRT6 promotes AKT inhibition induced parthanatos [SIRT6 promotes Parthanatos; deduced; PMID 35715817]
OTUD1: OTUD1 overexpression not only activates both parthanatos and caspase‐dependent apoptosis pathways, but also compromises OXPHOS to further promotes cell death [OTUD1 promotes Parthanatos; validated; PMID 33898171]
HTRA2: Deletion of HtrA2/Omi protects from parthanatos [HTRA2 promotes Parthanatos; validated; PMID 37594630]
TAX1BP1: TAX1BP1 contributes to deoxypodophyllotoxin-induced glioma cell parthanatos via inducing nuclear translocation of AIF by activation of mitochondrial respiratory chain complex I [TAX1BP1 promotes Parthanatos; validated; PMID 37186123]
MAPK8: Taken together, this suggests that the JNK pathway can trigger parthanatos in glutamate-treated HT22 neurons via ROS overproduction [MAPK8 promotes Parthanatos; deduced; PMID 39468165] JNK Activation Contributes to Oxidative Stress-Induced Parthanatos in Glioma Cells via Increase of Intracellular ROS Production [MAPK8 promotes Parthanatos; deduced; PMID 27181592]
MAPK9: Taken together, this suggests that the JNK pathway can trigger parthanatos in glutamate-treated HT22 neurons via ROS overproduction [MAPK9 promotes Parthanatos; deduced; PMID 39468165] JNK Activation Contributes to Oxidative Stress-Induced Parthanatos in Glioma Cells via Increase of Intracellular ROS Production [MAPK9 promotes Parthanatos; deduced; PMID 27181592]
MAPK10: Taken together, this suggests that the JNK pathway can trigger parthanatos in glutamate-treated HT22 neurons via ROS overproduction [MAPK10 promotes Parthanatos; deduced; PMID 39468165] JNK Activation Contributes to Oxidative Stress-Induced Parthanatos in Glioma Cells via Increase of Intracellular ROS Production [MAPK10 promotes Parthanatos; deduced; PMID 27181592]
MTOR: Our results demonstrate that inhibition of the mTOR/PARP-1 axis exerts protective effects on photoreceptors against visible-light–induced parthanatos [MTOR promotes Parthanatos; deduced; PMID 32066462]
PARP1: Our results demonstrate that inhibition of the mTOR/PARP-1 axis exerts protective effects on photoreceptors against visible-light–induced parthanatos [PARP1 promotes Parthanatos; deduced; PMID 32066462] PARP-1 improves leukemia outcomes by inducing parthanatos during chemotherapy [PARP1 promotes Parthanatos; validated; PMID 37683650] We have shown here using the unique advantages of the zebrafish embryo/larval model for in vivo imaging and drug/genetic screening a crucial contribution of NAMPT and PARP1 to skin inflammation through the induction of parthanatos cell death [PARP1 promotes Parthanatos; validated; PMID 34748530] PARP-1 overexpression contributes to Cadmium-induced death in rat proximal tubular cells via parthanatos and the MAPK signalling pathway [PARP1 promotes Parthanatos; deduced; PMID 28659599] PARP-1 knockdown ameliorated GO/G-induced parthanatos [PARP1 promotes Parthanatos; validated; PMID 29049980] These pathways, including PAR synthesis and its translocation to induce parthanatos, are caspase independent  [PARP1 promotes Parthanatos; validated; PMID 33168626] Excessive activation of PARP-1 leads to an intrinsic cell death program, which has been designated parthanatos (PARP-1-dependent cell death) to distinguish it from necrosis and apoptosis [PARP1 promotes Parthanatos; validated; PMID 21467298] Parthanatos is triggered by overexpression (OE) of the DNA damage-sensing enzyme, Poly(ADP-ribose) polymerase-1 (PARP-1), or its activation following DNA damage caused by genotoxic stress or excitotoxicity [PARP1 promotes Parthanatos; validated; PMID 33863891]
CASK: In our study, we found that CASK silencing attenuated H2O2-induced CHME3 parthanatos [CASK promotes Parthanatos; validated; PMID 38539876]
KDM6B: KDM6B promotes PARthanatos via suppression of O6-methylguanine DNA methyltransferase repair and sustained checkpoint response [KDM6B promotes Parthanatos; validated; PMID 35648484]
NAMPT: We have shown here using the unique advantages of the zebrafish embryo/larval model for in vivo imaging and drug/genetic screening a crucial contribution of NAMPT and PARP1 to skin inflammation through the induction of parthanatos cell death [NAMPT promotes Parthanatos; validated; PMID 34748530]
OGG1: The combined data demonstrated that OGG1 expression exacerbated oxidative stress-induced cell parthanatos [OGG1 promotes Parthanatos; validated; PMID 29795387]
RIPK1: RIPK1 is required for H2O2-induced parthanatos [RIPK1 promotes Parthanatos; validated; PMID 28993228]
MIF: MIF Knockdown decreases DNA fragmentation in parthanatos to protect neurons [MIF promotes Parthanatos; deduced; PMID 31948762]
SARM1: Hence, SARM1 is required for MNNG-mediated, PARP1-dependent cell death, i.e., SARM1 is required for Parthanatos [SARM1 promotes Parthanatos; deduced; PMID 40463025]
CADM1: CADM1 induction by EMX2 triggers PARP1-mediated parthanatos, a specific type of cell death due to mitochondrial oxidation reduction, in migrating RCC cells [CADM1 promotes Parthanatos; validated; PMID 40094402]
EMX2: CADM1 induction by EMX2 triggers PARP1-mediated parthanatos, a specific type of cell death due to mitochondrial oxidation reduction, in migrating RCC cells [EMX2 promotes CADM1, CADM1 promotes Parthanatos; validated; PMID 40094402]
